microRNA set: Grasp
Species: Mus musculus
Database: miEAA, miRTarBase mature

microRNAs (6):
- mmu-miR-188-3p
- mmu-miR-466d-5p
- mmu-miR-466i-5p
- mmu-miR-466k
- mmu-miR-466l-3p
- mmu-miR-466l-5p
